Compounds and their targets, DrugCentral
Organism: Nephotettix cincticeps

carbaryl: Ace-orthologous acetylcholinesterase; Acetylcholinesterase (AO-AChE; pIC50 7.54; unclassified)
